# Hyperpigmentation

Organism: Homo sapiens
Source: DisGeNET, all sources
Class: Pathologic Function

Score 0.3 or more (3):
SLC29A3, AHR, RPL27A

Score 0.1 to 0.3 (68):
- NR0B1 (nuclear receptor subfamily 0 group B member 1)
- ALAS2 (5'-aminolevulinate synthase 2)
- ABCD1 (ATP binding cassette subfamily D member 1)
- APC (APC regulator of Wnt signaling pathway)
- APOE (apolipoprotein E)
- BMP2 (bone morphogenetic protein 2)
- BRAF (B-Raf proto-oncogene, serine/threonine kinase)
- COL7A1 (collagen type VII alpha 1 chain)
- COX7B (cytochrome c oxidase subunit 7B)
- CSTA (cystatin A)
- CYP11A1 (cytochrome P450 family 11 subfamily A member 1)
- CYP11B1 (cytochrome P450 family 11 subfamily B member 1)
- DKC1 (dyskerin pseudouridine synthase 1)
- DYRK1A (dual specificity tyrosine phosphorylation regulated kinase 1A)
- FANCC (FA complementation group C)
- MTOR (mechanistic target of rapamycin kinase)
- GBA1 (glucosylceramidase beta 1)
- GNAQ (G protein subunit alpha q)
- HCCS (holocytochrome c synthase)
- HFE (homeostatic iron regulator)
- HLA-DRB1 (major histocompatibility complex, class II, DR beta 1)
- HRAS (HRas proto-oncogene, GTPase)
- IL12A (interleukin 12A)
- IL12RB1 (interleukin 12 receptor subunit beta 1)
- IRF5 (interferon regulatory factor 5)
- JAK3 (Janus kinase 3)
- KCNMA1 (potassium calcium-activated channel subfamily M alpha 1)
- KIT (KIT proto-oncogene, receptor tyrosine kinase)
- KRAS (KRas proto-oncogene, GTPase)
- KRT5 (keratin 5)
- KRT14 (keratin 14)
- LMNA (lamin A/C)
- MC2R (melanocortin 2 receptor)
- POU2AF1 (POU class 2 homeobox associating factor 1)
- PSMB8 (proteasome 20S subunit beta 8)
- RPS27 (ribosomal protein S27)
- SDHB (succinate dehydrogenase complex iron sulfur subunit B)
- SDHC (succinate dehydrogenase complex subunit C)
- SMO (smoothened, frizzled class receptor)
- SPIB (Spi-B transcription factor)
- TFR2 (transferrin receptor 2)
- UROS (uroporphyrinogen III synthase)
- USP7 (ubiquitin specific peptidase 7)
- AAAS (aladin WD repeat nucleoporin)
- HMGA2 (high mobility group AT-hook 2)
- TP63 (tumor protein p63)
- TGM5 (transglutaminase 5)
- MFN2 (mitofusin 2)
- TNFSF15 (TNF superfamily member 15)
- ZMPSTE24 (zinc metallopeptidase STE24)
- SEC23A (SEC23 homolog A, COPII component)
- TXNRD2 (thioredoxin reductase 2)
- GJB6 (gap junction protein beta 6)
- TNPO3 (transportin 3)
- LEMD3 (LEM domain containing 3)
- NDUFB11 (NADH:ubiquinone oxidoreductase subunit B11)
- RBM28 (RNA binding motif protein 28)
- NOP10 (NOP10 ribonucleoprotein)
- NHP2 (NHP2 ribonucleoprotein)
- BTNL2 (butyrophilin like 2)
- MRAP (melanocortin 2 receptor accessory protein)
- NOD2 (nucleotide binding oligomerization domain containing 2)
- MMEL1 (membrane metalloendopeptidase like 1)
- SRD5A3 (steroid 5 alpha-reductase 3)
- PANK2 (pantothenate kinase 2)
- ANTXR2 (ANTXR cell adhesion molecule 2)
- HJV (hemojuvelin BMP co-receptor)
- KCNMA1-AS1 (KCNMA1 antisense RNA 1)

Score below 0.1, mostly text-mined (2):
- KITLG (KIT ligand)
- MYO5A (myosin VA)

UMLS: C0162834
